Organism: Drosophila melanogaster
Source: Alliance of Genome Resources disease annotations
Evidence codes: IEA electronic annotation

Associated genes (1):
- mei-9 (meiotic 9): implicated via orthology, IEA based on ERCC4 (Hsa), Ercc4 (Mmu)

Disease: xeroderma pigmentosum group F
A xeroderma pigmentosum characterized by milder symptoms and later onset of skin cancer that has material basis in homozygous or compound heterozygous mutation in the ERCC4 gene on chromosome 16p13.
Identifier: DOID:0110848
Synonyms: Xeroderma Pigmentosum, Complementation Group F; xeroderma pigmentosum, type F; xeroderma pigmentosum, type F/Cockayne syndrome; xeroderma pigmentosum VI; XP6; XPF
Parent terms: is a xeroderma pigmentosum
